microRNA set: CREBL2
Species: Homo sapiens
Database: miEAA, NPInter mature

microRNAs (18):
- hsa-miR-148b-3p
- hsa-miR-18a-3p
- hsa-miR-18b-3p
- hsa-miR-19a-3p
- hsa-miR-19b-1-5p
- hsa-miR-200a-3p
- hsa-miR-200b-3p
- hsa-miR-216a-3p
- hsa-miR-224-5p
- hsa-miR-302f
- hsa-miR-3174
- hsa-miR-375-3p
- hsa-miR-412-3p
- hsa-miR-4735-3p
- hsa-miR-493-3p
- hsa-miR-498-5p
- hsa-miR-643
- hsa-miR-93-3p
